# skin (part 1 of 2)

Organism: Homo sapiens
Source: Harmonizome dataset GTEx Tissue Gene Expression Profiles
Set type: tissue
Association: gene-tissue associations by differential expression of gene across tissues
Measurement: gene expression by RNA-seq

The integument of an animal (as a fur-bearing mammal or a bird) separated from the body usually with its hair or feathers. (BRENDA Tissue and Enzyme Source Ontology, BTO_0001253)

High expression (2525):
TEX28P1, ABCE1, KRTAP2-3, KRTAP2-2, KRTAP2-1, KRTAP2-4, GSDMA, LY6G6C, KRTAP11-1, KRTAP1-1, KRTAP1-3, KRTAP1-5, LAMB4, KRTAP26-1, KRTAP3-2, KRTAP3-3, KRTAP3-1, KRT33B, KRT33A, KRTAP10-7, KRTAP10-6, KRTAP10-3, KRTAP10-2, KRTAP10-1, SPRR4,
DCD, PSG5, GTF2H3, SMAD5-AS1, KRTAP17-1, DSC1, ALOXE3, SNAPC1, GART, GARS1, WFDC5, PRKDC, EPRS1, LYG2, LCE5A, LCE6A, KRTAP24-1, KRTAP19-1, KRTAP19-5, CCL27, YAP1P1, KRT2, KRT10, PSORS1C2, PAPPA,
LCE2C, LCE2B, LCE2A, LCE2D, KRTAP10-8, KRTAP10-5, FLG2, THEM5, SMG8, BPIFC, KRTAP8-1, KRT8P14, IL37, KRTAP9-8, KRTAP9-9, KRTAP9-2, KRTAP9-3, KRTAP9-4, KRTAP9-6, KRTAP9-7, DCAF13, POLH, CLEC2A, KRTAP13-1, KRTAP4-9,
KRTAP4-8, KRTAP4-1, KRTAP4-3, KRTAP4-2, KRTAP4-5, KRTAP4-4, KRTAP4-7, KRTAP4-6, KRTAP12-1, KRTAP12-3, KRTAP12-2, PCDHGA11, EMC1, KRTAP5-4, KRTAP5-7, KRTAP5-3, KPLCE, CSNK2A2, LGALSL, KRT75, KRT77, KRT71, KRT79, TRIM48, NLRP10,
ASPRV1, IARS1, LINC00973, KRTAP4-11, KRTAP4-12, CA6, TGFBI, NEU2, TCHHL1, NIP7, AADACL3, KRT26, KRT25, DEGS1, SCGB1B2P, DGAT2L6, GAN, KRTAP10-9, TRIM35, IGFL3, IGFL2, SERPINA12, LCE1F, LCE1D, LCE1E,
LCE1B, LCE1C, LCE1A, TRIAP1, TEDAR, KRTAP10-12, KRTAP10-11, KRTAP10-10, LORICRIN, BLMH, FLG, HNRNPA3P1, PSAPL1, ACP4, AWAT1, AWAT2, KLRF2, PSME3, CDSN, CASP14, KRTAP6-1, KPRP, MLANA, IL38, ZNF285BP,
SPRR2G, KRT83, KRT86, BRIX1, KCNK7, MAK16, UGGT1, SRP72, SBSN, KRT81, NHP2P1, GRWD1, LGALS7B, KRT34, CALML5, KRT73, SERPINB7, ACER1, TCHH, MDM2, FBN2, KRT10-AS1, KRT1, KRT39, POP7,
RNASEH1, SARS1, LCE4A, KRT27, KRT85, TEX14, DNASE1L2, COA7, LINC00452, SPDL1, EIF5AL1, MED1, GUSBP5, KRT35, MRTO4, FBXO28, KRTAP21-2, POMK, MSL3B, ZPR1, ASCC3, ACAD9, BIVM, ETV3, EIF5A,
CARS1-AS1, WAPL, KRT38, CTNNBIP1, MT4, DIRC1, CARD18, UTP25, RPSAP52, MIR4720, PRR9, XPOT, EXOC4, PSG7, RPL7P22, OTUB2, AADACL2, LINC00681, KRT14, SEC22B, KRTAP16-1, THAP12P7, SBNO1, EXOC5P1, ELOVL3,
NHLRC1, PES1, KRTAP5-5, CHAMP1, ZNF281, KRT31, TMEM45A, PDCD11, WFDC3, RARS1, KRT28, GPRC5D, MIR1255B1, OR10J3, TRAM1, RPL7L1P8, PCDHGA10, ULBP1, PA2G4, DDX49, PABPC1P2, WDR12, NIFK, EIF2S2P4, GJB4,
KRT82, SLC61A1, POP1, UTP14A, CST6, PANX1, SLBP, KRTAP19-7, PHAX, SLC35E4, PSG1, TRPM1, WDFY3-AS1, TRAM2, SLC35E1, PIGC, HEATR1, HDGF, FABP9, YTHDF2, UTP15, SERBP1P6, UBAC2, IL36RN, CCT6A,
DKC1, TARS1, IDE, KNOP1, C1orf74, STXBP5, ZNF416, PALM2AKAP2, METTL2B, KRT37, YIPF5, IL36B, ZW10, DKK1, CALHM4, DCT, EEF1DP1, PRB4, SBF2-AS1, TYR, SHQ1, WDR3, SLC3A2, SYNCRIP, COL10A1,
WDR53, TLCD3A, RIOK2, TOR1A, IFFO2, ZNF668, DHX8, EIF2S2, GCC1, SMIM15-AS1, PIGW, CHRNA9, POU2F3, WDR43, PSG2, DCBLD2, DSG1, ABHD12B, HMGA2, RRP1, PTX3, KRT84, CAP2P1, EIF4A1P2, CARS1,
CDX4, KDELR3, PCNPP3, IKBIP, DDX21, DMKN, CEMIP, CNOT6LP1, KRTAP5-10, PPP1R14BP3, FAF2, TGM6, TIMM8A, LIPK, RAN, WDR4, DRAP1, PCDHGB4, DR1, EEF1GP2, TNFRSF10B, API5P1, KRT74, SET, RBM7,
TRMT5, UBE2V1P2, NUS1P1, DSEL, KRTAP20-2, XPOTP1, STEAP1B, OR1J4, DUSP14, RPL21P132, SERBP1P1, GOLGA5, ATP7A, MIEF1, TNFRSF10D, AP4E1, DCUN1D5, MORC2, PLXNA1, RHBDD1, RNF6, MMP1, UGT3A2, PSMD9, FGF5,
RRAS2, NFXL1, KRTAP19-3, PTRH2, POLR1B, COL11A1, EIF4A1P7, MKRN2, SERBP1P5, TUFT1, SERPINB8, RNASEH2CP1, RFESD, IGF2BP2, CCDC86, SMCR8, SLC38A2, SPTY2D1, SEH1L, LINC00619, S100A3, PPP1R8, GPN1, KRTAP10-13P, TAS1R2,
METRNL, DLX3, PSG4, KRTAP13-2, OPN3, HOXC13, NUCLEOLIN, EIF2S1, GTF2H1, SLC7A5P1, PNPLA1, KRTDAP, LYPD5, RIC8A, LRP4-AS1, NOL10, UMPS, FN1, LTBR, RAMACL, TRMT6, TMTC3, NCBP2-AS1, REXO4, SPTLC1P1,
RFX7, CTHRC1, RECK, PLAC1, CALU, NOC2L, HOXC13-AS, CCT5P1, METTL2A, TREX2, VSIG8, ZNF408, SIKE1, OR10Y1P, HNRNPA3P11, RALBP1, NKPD1, LINC00592, PCDHGA12, NOP9, ATG101, PHF2P2, CCND1, GTF3C4, PMS2,
CXCL5, CBX3P7, RIMOC1, METTL13, FBXO22, KRTAP29-1, ALOX12B, GAR1, KHSRPP1, TWNK, YBX1P6, RIN1, TGFBRAP1, TRIM44, LSM12, PAICS, HNRNPA1P27, C6orf15, LINC02874, SCARNA7, CKAP4, LUZP1, UCK2, NDC1, HMGB3P8,
CD1A, NECTIN3, UBE2V1, KRTAP1-4, PLA2G2E, RPL7L1, ELOVL1, FBN1, RPF2, TAF1B, EIF3B, CD207, TCEA1P2, NOLC1, DHX33, LRRC15, INSYN2B, CENPP, FAM32A, LINC00707, ZMAT3, TOMM22, TEX28, ZMYM4-AS1, ZNF770,
GPR176, NOM1, TM9SF4, MOCS3, TECRP2, LOXL2, LMNB2, SETP14, BMS1, POLR2L, SLC35F2, SBF2, PIP5K1A, KRTAP5-8, PRORP, CCT5, LINC02915, ABCA12, KRTAP19-4, IGF2BP1, ZBTB24, NDUFAF8, LINC00607, ZNF268, RNH1,
SKP2, MB21D2, HMGA1P1, SRY, ACKR4, EAF1, RUVBL1, TET3, SRGAP1, SERPINE2, PRB1, UBTD1, UQCC4, BICD2, VTRNA2-1, FGF2, SLX9P3, RPL23AP53, ASB6, NUP155, VCF1, ETF1, ADM, FAM194C, TNFSF4,
LINC00640, LOX, RSPRY1, FGF22, IGF2BP3, RAB1C, CYP7B1, PLOD2, NHP2, OR1J2, INKA1, LIPM, SERBP1, LINC00703, BYSL, FAT1, TRIP12, TMPPE, FTHL17, IL6STP1, TGIF1P1, NOP14, HSF2BP, ASS1P12, PSAT1,
PLA2G4E, XKRX, LSM12P1, BAG5, ZFP64, GNL2, OR1Q1, ADGRF2P, KLK5, CLP1, CD109, SLC7A1, NOTCH2, TMEM185B, EN1, AATF, CATSPER2P1, CDC42P2, TIPIN, LACRT, HSPD1P7, NIPA2, SMARCD2, GATC, NPAS1,
KRTAP21-1, PRPF4, TOB2P1, IL20RB-AS1, RAB3GAP1, ADAMTS6, RBPJP7, PALB2, EPG5, CNOT12, OR7A1P, ANKRD28, OBP2A, PYDC1, ZNF623, CMKLR2, SACK1C, SNAI2, ABRAXAS2, PCOLCE-AS1, EIF4A1P10, HAS2, LSG1, NXPH4, TIGAR,
GTPBP4, LINC00518, BARD1, VASN, KDM5A, MISFA, LGALS7, ESF1, WNT3, AMMECR1, HMGA1, TP53RK, C12orf43, TINCR, NAA15, WDR89, DCTN5, PRRC1, CDCA4, PAQR3, FNDC8, ABL2, GSK3B, OR7E28P, CSNK1G1,
UNC93A, NR1D1, TNPO1, RAD1, G3BP1, RBPJP5, P2RY11, SMIM15, MSANTD3, TUT7, PSMD5, PCNAP4, KRT72, FKTN, FARSB, SMURF2, SNORA14B, YARS1, IPPK, CTAGE11P, TMEM254, CNIH4, GRIN2D, SEPTIN11, FKBPL,
ASXL2, SLURP1, APEX2, ZNF560, SERPINH1, CENPB, MIR4258, KLHL9, MRPL40P1, POFUT3, CHML, DYNC1LI1, FKBP9, OR10A6, CDHR1, SACK1G, THAP1, FAM25C, TTC39B, SDR9C7, RORA, UBE2Z, ACTR8, TTC4, KRT32,
SERPINA9, ULBP3, TFPI2, RPS6KB2, LINC03147, MICAL2, HS3ST6, ZDHHC5, PCOLCE, PSMG3, ALDH1L2, PPIAP22, CDKN1A, NAV2-IT1, CSE1L, ACVR1B, IL31RA, GNB4, PRR16, HLA-DQB2, TRIP13, OR7E90P, LINC00941, GIGYF2, SLC36A3,
OTULIN, CAPRIN1, GRIFIN, POLR3D, GNAI3, MIR3661, IL20RB, LINC00696, ZWILCH, KPNB1, TFDP1, LEO1, ADAM9, EIF6, PHRF1, FRMD6, MUL1, XYLT1, TIPRL, PPP1R14B, ZNF598, PLOD1, LINC00856, EEA1, SLC35B2,
ZNF749, LINC02902, PKP1, EIF4A1, RCN1, ZNF574, NCAPG2, LRP12, SLC7A11-AS1, SMC2, GTPBP10, RPL21P1, RNA5SP268, KRR1, PRC1, KLHL18, SNW1, ANKRD35, YRDC, INTS6P1, LAMP1, MIRLET7B, ERVMER61-1, TYRP1, GAL3ST4,
GJB3, KPNA2, PGRMC2, DUSP10, MIR2117, PKD1L1-AS1, PHF5A, LINC02877, FAM25G, SLC39A2, LRP4, ACVR2A, TRPV3, RAB40C, DLX4, METAP2, CENPL, COL6A3, GEMIN6, RANP1, PPIAP29, POFUT1, SHC1, OPN1MW2, EGFR,
TSR1, BUD31, ZNF526, TOR1B, MIR567, AZI2, PCYT1A, XPC, WASHC5, GPANK1, SNRPEP2, KRTAP12-4, ZNF273, UBIAD1, CSNK2B, SLC46A2, CSNK2A3, SPTLC3, TGM5, LINC00968, PCDH18, EXPH5, TUBBP1, KIF20B, CPSF3,
RCN3, SPPL3, MCM4, ZBTB38, MME, HAUS6P1, LTV1, PGAP2, ELOVL4, HIF1A, FERD3L, STC2, FAM180A, MAD2L1BP, STK4-DT, CSNK2A1, MIR4763, KCTD9P2, C5orf24, ADAMTS2, TUBBP6, ADAM17, KRT43P, DHX29, TAF9,
ACBD3, HELT, EIF3I, RTL10, FOXN1, KCNV2, LINC00442, LINC01465, EPN2-AS1, GAPDHP49, NOP2, RFWD3, RPL26P30, ALKBH2, RND3, OR7E121P, NUP37, CCL7, BBC3, EGFR-AS1, DNTTIP2, NUDCD2, KIRREL1, PYROXD1, SDR42E1,
CYP19A1, C5orf46, NRAS, HPS6, CKAP2, WTAP, RAMAC, MRM3, HNRNPLP1, ADCK2, XPO5, ZDHHC9, MRPL36, C3orf38, PPIA, EFNA3, PERP, THY1, RPL37P3, GNG12, KRTAP23-1, IGF2R, LRIF1, MUCL1, MAP4K4,
LINC00392, GPATCH4, CCDC80, XXYLT1, EXOSC5, GNL3LP1, DCLRE1B, FANCB, GPX8, MGME1, CEP170P1, METTL8, SNX18, TPBG, USP14, MAN1B1, DDR2, FAP, HOPX, CHEK1, FOSL1, ANAPC1, PAICSP4, PNLIPRP3, SNRPD1,
RNA5SP132, KLK7, BRCA2, TIMM22, CCDC137, ACTBL2, CCDC15, DIAPH3-AS1, RRM1, EEF1GP4, DSG4, MRPL3, SLC7A11, ANKLE2, KRT80, ARF5, PTPN14, AACSP1, ITGBL1, OR2AG1, COL1A2, KIF23, TCEA1, EIF3A, WDR74,
THBS1, CCT2, TAF5, WDFY2, PPIAP19, ZBED4, SACK1C-AS1, LARP1, METTL15P1, CHIC2, XG, TRIB3, POLR1F, PNO1, CITED2, EEF2KMT, SLC25A38P1, SERPINE1, ARHGEF19-AS1, EFTUD2, LARS1, LDHAP4, ZBTB33, MARK2P13, MTHFD2P7,
KCNJ14, POLR1A, MTPN, ENO1P3, INTS7, RPS18P12, TWIST1, TNFSF18, HNRNPA1P13, PLIN3, RNF20, CSF1, SNX6, SCFD2, LINC02209, FAM25HP, SNRPEP4, TTPAL, EAF1-AS1, NECTIN1, IMP3, CDK6, FCF1, RPLP0P6, MARS1,
STEAP1, GNL3L, SPINT3, FAM3C2P, ATG7, HIF1A-AS1, PRPF40A, BNIPL, POF1B, FKBP9P1, NUFIP1, FBXW7, GEMIN4, OXSR1, BTF3P8, FBXO47, GMPSP1, ALKBH8, RPL22L1, UTP18, RTCB, STT3A, CHAF1A, HAPSTR1, ADGRF4,
ARHGAP11A, HRAS, LONRF1, SWINGN, TRAF7, ADAM12, POM121L9P, CDC23, HR, DLX2, RDH12, PCDHGB8P, AP2S1, LINC00601, SZRD1, EXOC5, GATAD2A, CARNMT1, WDR36, COL5A2, ELOBP4, MTDH, DYNC1H1, RFX8, SF3A3,
PTCD2, MYBBP1A, DENR, LAMTOR4, ZNF800, AJUBA, LINC00517, RPL35P2, NOP16, OTOP1, GANAB, DSE, ARL5A, EXOSC9, LIPN, NDFIP2, PPATP1, POU3F1, RAD23B, RAPGEFL1, NAT10, COL1A1, NIPA2P1, RRAGC, OR1H1P,
DCST1, CDCA7L, CERS3, WFDC12, PLA2G2F, MAN2A1, MARCHF4, BRIP1, CNOT2, LRIT2, KRTAP5-6, GJB5, LINC01550, RNA5SP33, ZC3H15, FAT4, SNORD3B-1, EIF2AK4, ARSJ, KCNK2, MIR4435-2HG, URB2, CPEB2, LINC00898, TMX1,
MMP14, NSMAF, GNPNAT1, MTHFD1L, NCBP1, PRR11, PRKY, TSR3, HNRNPF, CHTF8, FJX1, GUF1, GPR107, SSBP1, ZNHIT6, IL36R, JUP, TWF1P1, ACSBG1, ECT2, ZAR1L, TRIM16, SLX9P1, VGLL3, MIR320B2,
C14orf119, EPHX3, EI24, SGO2, ATP5MGL, TYMS, NIPAL4, DOLK, IL1RAPL2, IL13RA2, MTRNR2L3, MATN4, RPLP0, PRIM2, SERPINB5, ORAI1, RBBP5, RPL26L1, JRKL, PPAT, LCE3C, CYCSP52, HNRNPRP1, KLF4, AQP5,
MED6, WDHD1, OR7E12P, PWP1, ATP2B1, TATDN2, OR7E62P, C2CD4D, KDM5B, ZZZ3, ZNF385A, PSMG1, STAT1, SLC7A6OS, RPL23AP10, RAE1, FBXL18, ZNF57, LRRC37A11P, KREMEN2, SCGB2A2, KRTAP5-2, GTF2F2, GVINP2, SHMT2,
KLC3, FANCE, GPC2, PRB2, FKBP14, SLC1A6, CENPO, ABCF2, SRRD, LLPH, OSER1, BOP1, CRKL, COL12A1, TMEM11, PSMB7, PI4K2A, KRT8P38, NEDD4, EPHB6, RPP40, HAS2-AS1, EXOSC7, PHAF1, VTA1,
POLR2D, MED8, ZBTB43, REV3L, LINC00393, ALYREF, TMEM250, SNHG29, NSUN2, DSC3, EPPK1, RPLP0P2, RPS18, GSC2, GMPS, SH3GL1, YARS2, ZBTB35, TCEANC2, SRP68, PLAC8L1, CCBE1, ROS1, NEUROD2, FIBP,
MRM2, LAMC1, PCAT6, EXT2, EIF3FP3, EIF4G1, CHCHD3P1, RIPK2, DSP, DCAF4, RECQL, CENPBD1P, CMTM6, RAB9A, MCUR1, CAPNS2, HMGN1P18, MYC, GLT6D1, SP6, KRT222, PPP1R13L, PTDSS1, ADNP2, DENND1A,
DDB2, UTP3, SNIP1, CSTF1, POLE3, COL8A1, TUBB4B, MRPS2, TMEM119, SLC35F5, ZBTB9, RPLP1, SDF4, TMPRSS13, ZNF750, OTX1, DTYMK, GDF5, KRT9, RIC1, CAMSAP3, PRCC, PAK1IP1, KATNB1, RLIG1,
SCN8A, TMEM267, FABP7, RPL34P6, LMNA, EIF4H, PSMC1P7, NXT1, HOXC12, CCN4, CCDC51, ASPM, OR10A3, FIP1L1, IL36G, UTP20, FAM182A, NUDT1, COPS8, PLOD3, NANOGNBP3, FCER1A, FAHD1, RRP36, ICMT,
PTCD1, TEX35, GREM1, KARS1, RPL23AP7, PPIAP31, WNT5A, USP12-AS1, WTAPP1, SREK1IP1, DLX5, NARS1, ATF5, EIF3F, LYPD6B, ARL6IP6, XCR1, PM20D1, MED10, SCGB1D2, DAZ1, ACTL11P, RBM48P1, C4orf46, FRMPD1,
MKRN9P, CACNG8, FZD2, NACC1, ZNF284, ANLN, RNF24, TMX3, SPTLC1, RUVBL2, SKIC3, KRT8P31, BTBD16, GLTP, B3GALT6, CPSF2, EIF1AXP1, MPP4, HSPA4, CIP2A, OSTM1-AS1, SUV39H2, DIAPH3, JARID2, SH3BP4,
SLC7A5, TRNP1, RPRML, NUFIP1P1, PPP2CA, CCDC43, GEMIN5, INTS13, CCT8, NT5E, ALDH3B2, MMP2, NPM3, CKAP2L, RIOX2, PDIA6, EEF2K, CUL4A, NANP, FAM50B, ARHGAP22, APPL2, TMEM86A, AEN, HS6ST1P1,
CNIH1, RPL3P12, CIART, PRB3, PRDX2P4, RANP8, KIF20A, C5orf22, ACP7, ELOA, POLR3C, PUF60, CD44, OR5P3, RIMBP3, TRAF3IP2, TMEM50A, POLR3B, WIPF2, SNORD3D, FBXO45, SNRPF, COPA, ERCC2, COL17A1,
SLC6A15, ZNF593, CRIPTOP4, BTF3P2, LAMA1, SMC4, TNFRSF19, BNC1, TFAP2A, PRC1-AS1, MFAP1, OR7E53P, ZNF705G, NPM1P13, RPL22P11, FSTL1, KRT17P3, TG, MT1L, EIF1AD, SPATA42, PARD6G, ATP12A, ZSWIM2, OR7E83P,
DFFA, NID2, PCDHGA7, RDH14, GINS4, CHD8, WIPI2, C15orf61, C3orf52, ZBTB2, EMC7, CLTB, ADAMTSL1, SIK1, DPRXP1, ABCF1, IMPDH1P4, SMG1, MYCBP2-AS1, NEIL3, ANXA2P2, DBF4P1, CYTOR, NDST1, TAF7L,
GATA3, ZBTB6, LY6K, GAS6-AS1, SHCBP1, SLC30A6, KRT18P63, HOXC11, NKAPD1, TXNDC9, NBPF14, PODNL1, PUS7L, HMGA1P2, SEC23IP, GDI2P2, RAB5A, PSG6, KLK8, TPX2, DBIL5P, OR2S2, NLGN4Y-AS1, RRP1B, CEBPG,
PPIAP11, SESN2, ELOA2, KRT36, PSORS1C1, PSMC1P11, NOMO2, RARG, CENPN, GPR12, SKA3, UHRF1, CDC42P6, CTSV, SRPK1, APLF, C11orf68, TPI1P4, SEC13, DOCK7, CENPE, MIR3618, RPE, APTX, RNU12,
COPS7A, INIP, HSD3B1, SLC10A6, LRRC59, NCK1, SUMF1, TIMM13, PLA2G4D, WDR47, FZD6, SLC9A3P3, APEX1, FTLP6, CDKN3, RAB35, CCDST, ANP32B, BACH1, SLC22A15, SOX21, MIPEPP1, RNF4, TRPM7, RNASEH2A,
SLC30A1, TRMT10C, SLC31A1, RPUSD2, OR5P4P, KIF18A, IFNL2, PUS1, HNRNPA1P3, RPS19, TMEM147, PCOTH, DNAJC2, TRIM56, CCDC54, TMEM184C, RPF2P1, TGIF1, ZNF621, RAX, MRPS36P5, ACTR2, RBMY1A1, MIR4469, NOC3L,
RPS27L, APOL6, MIR3652, RPL4P4, RPL23AP79, SERTAD2, SMARCE1P2, BCL11B, C8orf48, TRIM62, KRTAP19-6, RPS2P5, ADPGK-AS1, RAB14, HERC4, SULT1D1P, HSFY3P, RPL34P1, KIF14, ZFAS1, S100A5, YKT6, ABT1, KRT40, AKT1S1,
PGLYRP3, KPNA3, MYCBP2, FTH1P2, EID3, DAPL1, RNA5SP385, CCNB1, FOXL1, EFR3A, MIR27A, ARF1P2, NDEL1, OBP2B, PHGDH, MMS22L, UBE4A, ULBP2, MED18, MTHFD2, ZNF134, MTCO3P2, CDC123, RCC2, GNB1L,
NLN, NBPF3, SERPINB12, REST, FOXD1, AHRR, RPS2P7, TGS1, DEPDC1, STEAP3-AS1, FBXW2, ZNF725P, CEP76, ZAN, EIF3J, PRDM4, FTH1P8, LINC02873, TWIST2, CLMP, P4HA1, YTHDF3, C6orf62, RPL37A, PSMD11,
PSMD3, DAZ2, NUTF2, SLC6A6P1, C8orf74, ZDHHC3, CHAC1, CCNA2, ZIC4, YY1, PARPBP, ATP6V1C2, SNRPFP1, KDM1B, WASHC2FP, ZSCAN22, NANOGP9, ACBD6, PSMB2, ANKRD11, CCNF, SRFBP1, ANXA2, IGFL1P1, VTI1A,
LDHA, MOB4, PPAN, EEF1A1P3, TMEM134, MAGEA11, CYP4F8, TPMTP1, RFC2, ADO, CYP4F22, RPL39P3, MED28P3, APRT, TAF12, ADPRS, MTX1LP, LTB4R, PRRC2C, PHLDB3, EXT1, CLDN11, GLRX3, WNT16, WDR5
